Organism: Homo sapiens
Source: Enrichr library DisGeNET
Set type: genes associated with a disease
Resource: https://www.disgenet.org

Genes (44):
- ACVR1 (activin A receptor type 1)
- AIP (AHR interacting HSP90 co-chaperone)
- CDH3 (cadherin 3)
- CERT1 (ceramide transporter 1)
- CHST3 (carbohydrate sulfotransferase 3)
- DLX3 (distal-less homeobox 3)
- EIF2S3 (eukaryotic translation initiation factor 2 subunit gamma)
- FGF3 (fibroblast growth factor 3)
- GALNS (galactosamine (N-acetyl)-6-sulfatase)
- GLB1 (galactosidase beta 1)
- GPR101 (G protein-coupled receptor 101)
- HDAC8 (histone deacetylase 8)
- IDS (iduronate 2-sulfatase)
- IFT122 (intraflagellar transport 122)
- IFT43 (intraflagellar transport 43)
- KANSL1 (KAT8 regulatory NSL complex subunit 1)
- KDM6A (lysine demethylase 6A)
- KMT2A (lysine methyltransferase 2A)
- KMT2D (lysine methyltransferase 2D)
- LTBP3 (latent transforming growth factor beta binding protein 3)
- MAN2B1 (mannosidase alpha class 2B member 1)
- MBD5 (methyl-CpG binding domain protein 5)
- NECTIN4 (nectin cell adhesion molecule 4)
- NIPBL (NIPBL cohesin loading factor)
- PIGA (phosphatidylinositol glycan anchor biosynthesis class A)
- PIGL (phosphatidylinositol glycan anchor biosynthesis class L)
- PRKD1 (protein kinase D1)
- RAD21 (RAD21 cohesin complex component)
- RAP1A (RAP1A, member of RAS oncogene family)
- RAP1B (RAP1B, member of RAS oncogene family)
- RDH11 (retinol dehydrogenase 11)
- RPS6KA3 (ribosomal protein S6 kinase A3)
- SETD5 (SET domain containing 5)
- SIN3A (SIN3 transcription regulator family member A)
- SMC1A (structural maintenance of chromosomes 1A)
- SMC3 (structural maintenance of chromosomes 3)
- SSR4 (signal sequence receptor subunit 4)
- TBCD (tubulin folding cofactor D)
- TBL1XR1 (TBL1X/Y related 1)
- TCF4 (transcription factor 4)
- TP63 (tumor protein p63)
- UBE3A (ubiquitin protein ligase E3A)
- WDR35 (WD repeat domain 35)
- ZEB2 (zinc finger E-box binding homeobox 2)

Gene list: Widely spaced teeth
